MP_ABNORMAL_LYMPH_NODE_NUMBER
Mus musculus, MSigDB 2026.2.Mm, Mammalian Phenotype Ontology

deviation from the normal number of lymph nodes

Exact source: MP:0000700

Members (5):
- Cxcl13 (C-X-C motif chemokine ligand 13)
- Foxc2 (forkhead box C2)
- Id2 (inhibitor of DNA binding 2)
- Nfkb2 (nuclear factor of kappa light polypeptide gene enhancer in B cells 2, p49/p100)
- Traf6 (TNF receptor-associated factor 6)
